Rrna methyltransferases (RRNAMT)
Drosophila melanogaster, FlyBase gene groups

Identifier: FBgg0001149
Parent terms: subgroup of Rna methyltransferases (RNAMT)

Members (18):
CG10903, CG10909, CG11837, CG12128, CG12863, CG14100, CG14683, CG3527, CG7137, CG8545, CG8939, Fib, l(2)10685, Mettl5, Mrm2, mtTFB1, mtTFB2, Nsun5
